Gene set: SMAD4 (mouse)
Organism: Mus musculus
Source: Enrichr library TRANSFAC and JASPAR PWMs
Set type: genes with a predicted binding motif of a transcription factor near the promoter
Resource: http://jaspar.genereg.net/html/DOWNLOAD/

Genes (1579):
Mlxipl Setd2 Bahd1 Cyrib Ythdc2 Rab12 Lrp6 Lin54 Or8u9 Fgf8 Asxl2 Wscd2 Rap1gds1 Zbtb10 Ankrd13a Hnrnpa0 Gm5111 Efcc1 N4bp1 Tfdp1 Marchf7 Trabd2b Specc1l Marchf8 Tbx15
Ube2d1 Adcy2 Isoc1 Hsp90aa1 Dyrk1a Dcc Pik3c2a Ccm2 Rit2 Ca2 Alx3 Yy1 Vezf1 Acsf2 Nrf1 Ascc2 Mafa Myo5b Abhd17b Hapstr1 Cacna1a Spats2l Jade1 Ppp1r3d Spns3
Sp5 Mpped1 Smad5 Tbc1d31 Acot5 Enah Med13l Maz Mthfd2 Zbtb14 S100pbp Bend3 Nova1 R3hdm2 Ehmt2 Foxf1 Tle4 Farp1 Ush1g Stag2 Atp6v1h Phip Ms4a10 Gpam Nyap2
Nacc1 Thap4 Pbrm1 Dido1 Eef1d Mafg Syncrip Hnrnpf Zmym2 Dusp7 Pou2f1 Gpr137 Otud1 Isca1 Fxr1 Bmp1 Sestd1 Gpc1 Syt7 Brwd1 Opn1sw Rdh11 Nudt13 Ctnna2 Snap91
Flii Pde8a Ncbp2 Itga9 Nrip1 Sfswap Ybx1 Trim62 Jag1 Fam241a Gps1 Axin2 Ahsa2 Sox11 Ubp1 Srcin1 Wipi2 Vps26c Pan3 Lrrc8d Keap1 Rspo3 Fzd9 Wapl Mrgpra2b
Cuedc1 Itgav Ranbp2 Foxs1 Ipo5 Doc2b Def8 Vkorc1l1 Tshz1 Kmt2c Trappc10 Zfp385b Foxk2 Slc29a4 Sntb2 Phf21a Hmgcr Crem Chrd TMEM28 Ubtf Ykt6 Piezo1 Gclm Cdx1
Map4k4 Arl14epl Nupr1 Rab11fip5 Mgat3 Rcor3 P4ha3 Syndig1 Or4g7 Cdyl2 Actr1a Fign Cask Phf2 Clmn Clstn1 Smad7 Aldh1a2 Casd1 Tle1 H3c14 Zfp280d Grsf1 Bend4 Aff2
AK129341 Rpgr Ola1 Akt1 Appl1 Ell2 Tmem200b Iqgap2 Rev3l Cnot6l AW554918 Auts2 Notum Nbl1 Pdzd8 Plxna1 Cacna2d1 Zc2hc1a Mreg Tanc2 Oxr1 Gm4832 Gpatch4 Sp4 Kcnb1
Phtf2 Gpr63 Med12l Gkap1 Usp6nl Zfp362 Ubr5 Chd1 Mxd4 Atg9a Ccnjl Hnrnpr Spsb4 Pum1 Lypd2 Dek Plekhs1 Zdhhc8 Itfg1 Polr3e Zmym4 Setd5 Aup1 Lemd3 Zfp345
Kif1b C1s1 Tmem132b Ep300 Ifit3 Grid1 Spire2 Carm1 Arhgap21 Thrb Kcnq2 Mn1 Paqr9 Samtor Sanbr Txndc16 Syt12 Mrpl14 Twist2 Sik3 Nudt3 Dlgap3 Pds5a Lonrf1 Cpa4
Pcbp1 Hoxd11 Drd2 Epha8 Aox4 Sall3 Usp49 Bcl11b Cyld Ces2a Or9i1 Arid1b Arhgef3 RAB1 Ebf4 Nol6 Hoxd3 Grik3 Irf2bp2 Pdgfc Chd7 Azin1 Vps37d Dpy19l1 Tsc22d1
Tent5b Abhd12b Kctd6 Plxna4 Selenon Nfatc1 Yrdc Deaf1 Lmo4 Cacna1c Mettl9 Slc25a15 Gsx2 Rbpms Cecr2 Ctcf Egln1 Akap9 Glrx5 Slc38a2 Zcchc24 Smad4 Rai1 Zfp148 Furin
Mfap3l Gpcpd1 Fndc4 Lemd1 Gbx1 Islr Macroh2a1 Dennd10 Rmi1 Zhx2 Ankrd17 Pmpca Arap1 Rap1b Kcnk2 Jak1 Nptx1 Mlf2 Zswim5 Ntn3 Kctd1 Ppp4r1 Smad2 Mical1 Hspe1
Ikzf2 Shisa2 Rnf180 Cdc42bpa Frs3 Igf2bp1 Abhd5 Sox8 Poldip3 Thap12 L3mbtl3 Zfp629 Suz12 Etfbkmt Ube2e3 Bmi1 Nrg3 Ilf3 Asap1 Kmt2b Mboat2 Kras Cpn2 Inip Mtfr1
Fbxl17 Degs1 Xkr6 Tor2a Ddx18 Map3k1 Afg2a Tas2r134 Galnt3 Ppp1r2 Larp1b Zdhhc25 Ssbp3 Smarca5 Bicdl1 Atp2b1 Bmp2k Fubp1 Bmpr1a Gm7609 Phf21b Vav2 Pik3cb Ube2n Fbxl3
Six2 Bcor Prrc1 Hs2st1 Plk2 Inca1 Csnk1e Errfi1 Adamts16 Adam12 Ajap1 Zcchc14 Mpc1 Ccna2 Dnmt3a Entr1 Vwa2 Or1j15 Abhd17a Ncoa2 Mgat5b Cbx3 Cpeb1 Rundc3b Krit1
Dcbld1 Scube1 Ereg Jph3 Rev1 Ppp2r2d Ppm1h Dmwd Rnf115 Pramel51 Dennd2a Prkaca Spred1 Ptma Traf3 Rbm46 Adcy1 Med7 Map3k4 Arhgap20 Inhbb Ptgfrn Homer2 Cpd Wbp4 Vmn1r40
Agap1 Aurkb Fst Me1 Tcf12 Vmn1r8 Ints6 Rps6ka3 Enkd1 Tigd5 Sdk1 Apba1 Ccne2 Rbpj Zdhhc6 Wscd1 Etnk1 Memo1 Prkaa2 Tusc1 Itgb1 Trpc6 Hnrnpa3 Tsr1 Dnai4 Dgkd
Ptpn11 Agpat5 Nf1 Wnt4 Zfhx3 Pdzrn3 Eef1a1 Nfia Clcn3 Kif22 Large1 Tle5 Grk2 Lyzl1 Dctn1 Mrpl40 Dipk2a Rhbdf1 Ninj1 Ppp1r26 Dok7 Tjp1 Kcnip1 Zfta Dact1
Ppp2r5e Ugp2 Gm10267 Plekha5 Zyg11a Slc47a2 Krt8 Cbfa2t3 Entrep2 Thpo Rtn4r Rps6ka1 Cpne2 Med14 Nfil3 Rictor Cluh Adcy9 1700025G04Rik Angel2 Lmx1b Cfl2 Fem1c Crls1 Ube2k
Wwc1 Cachd1 Hbb-b2 Epb41l4b Taf4 Lratd1 Rxra Socs7 Siglecg Rab35 Dusp2 Tmem240 Dnaaf9 Selenof Fchsd2 Faxc Larp1 Gcn1 Tmtc4 Maea Zfp36l2 Pim3 D030056L22Rik Hmga1 Crebbp
Wipf1 Htr2c Commd3 Ppp4r4 Kif1c Nfya Adam23 Bptf Hrh3 Polg Cdkn2c Rapgef1 Rnf19b Adarb1 Lrrc41 Glcci1 Rel Sema6d Lmnb1 4930579F01Rik Hecw2 Erbin Fbxo27 Zic2 Bend6
Sbf2 Ptprf Phf14 Larp4b Camk1d Mex3d Nhsl3 Fam89b Vmn1r213 1110020G09RIK Rest Rag1 Rpl36al Nkain1 Ppp2cb Styx Hic1 Fbxo30 Samd4 Ccn5 Slc12a2 Znrf1 Sertad2 Zbtb1 Eloa
Mgat2 Pcolce2 Syn1 Zfp41 Ubqln4 Khdrbs3 Ubqln1 Ddx4 Fpr3 9030612E09Rik Adgra3 Pth1r Dcdc2a Parp12 Gmfg Ctnnb1 Samd4b Clrn1 Ywhah H2-T10 Skil Fbxl20 Scn8a Grk6 Nectin3
Atg4b Cacng4 Arfgef1 Zfp592 Tcfl5 Hcn1 Mycbp2 Cntfr Prelid3b Zbtb46 5031439G07Rik Wnt10b Hoxd8 Cfap68 Tead1 Zswim6 Mier1 Bag5 Elf2 Spata6l C330018D20Rik Srsf2 Mex3c P2rx6 Slk
Tdg Zc3h7b Nap1l1 Gmeb1 Slc16a10 Eif3i Bbip1 Fjx1 Vmn2r55 Jarid2 Rffl Ift140 Kcnh3 Cdk17 Map4k3 Ate1 Cpeb2 Atp13a3 Pafah1b1 Tspan33 Krt84 Vmn1r90 Mdga1 Cryzl1 Stim2
Pabpc1 Scaf11 Phldb2 Ttll3 Hoxa13 Myd88 Rgs7 Stag1 Mad1l1 Gprin1 Mast2 H1f0 Macrod1 Ark2n Zfx Slit3 Ube2j1 Dlx3 Ube2d3 Mta1 Tent4a Pcsk6 Ankrd28 Atxn7l3 Ttc7
Brd3 Zbtb7a Zdhhc21 Nsg1 Ark2c Mcee Kdm4b Tat Pdcd1lg2 Arhgef7 Dock3 Tatdn2 Banp Ski Wdr26 Or13c7b Sgcb Fndc3b Usp25 Cdc73 Cmip Dnajb4 Prr3 Cacna2d3 Arid1a
Fdx1 Dact3 Tcea2 Insm1 Fbxw4 Lrp5 Fmn1 Rdx Tmem25 Zzz3 Nfkb2 Gnas Rnf157 Ppp6r3 Mamld1 Asxl1 Mturn Lrp11 Cdh4 Ifit3b Btg3 Timd2 Kank2 Mrgprd Tm9sf3
Tmem234 Dck Hdgfl2 Ifna6 Pank3 Slc45a3 MLL2 Psme2 Gmds Cabp2 2310009B15Rik Kdm2b Sod2 Fbxl16 Gtf2ird1 Vps13a Dmxl2 1110065P20Rik Ampd3 Ptpn14 Il10rb Mdh2 Lipe Atp2b2 Rpl7
Jun Bex3 Emp2 Lamc1 Stard7 Zeb2os Rab40c Hras Tnpo1 Rtcb Ago2 Zdbf2 Ube2d2a Cibar1 Gpr12 Hes1 Hoxd13 Tyrp1 Kremen1 Ube2q1 Lacc1 Eif4e2 Col12a1 Slc2a13 Rac1
Nktr Sel1l3 Eya4 Pkdcc Gls Paip2b Top1 Zranb2 Nckap1 Prkaa1 Asxl3 Gpr137c Prrc2b Fzd3 Cacna1d Itsn1 Nudt6 Jak2 Fbxo44 Dnajc1 Dcaf5 Dip2c Rab11fip4 Lrrc47 Rcn1
Capza2 Lbr Myo18a Nfix Ranbp9 Ube2h Mterf4 Pou4f1 Galnt1 Homer1 Zc3h4 Klhl2 Mfsd11 Plcb3 Upf3a Ran Zmiz1 Sgms1 Pld2 Eif2ak3 Trib1 Fabp6 Ephb2 Mfsd6 Anp32b
Plagl2 Rimklb Plxnb1 Zfp507 Fads2 Otud4 Dvl3 Spcs3 Or5k1 Cul1 Scrt2 Zfp746 Hmga1b Usp32 Coa8 Paqr5 Nkx2-4 Col23a1 Unc5a Adgrb3 Rdh10 Zfp423 Ccdc177 Nek2 Acvr2b
Bcl2 Hoxb9 Zbtb47 ORF61 Kansl3 Man1a2 Arpp21 Actb Pex2 Spata19 E130308A19Rik Crtc3 Lats1 Lzts2 Nfib Aars1 Pde7a Clgn Heca Rtca Trappc9 Cdv3 Polr3c Slc5a6 Cdan1
Prkce Osbp Brpf3 Lbx1 Brd2 Tshz3 Nr2f1 Lrrk1 Eea1 Kat6a Zfas1 Ppm1a Rock2 Mtcl2 Mxd1 Kcnh2 Kif2b Rarg Zbtb44 Spdya Sirt1 Nol4l Tafa5 Boll Tmod1
Brd1 Tmem150a Kctd20 Fbxo33 Grik4 Fastkd5 Ccdc71l Mtcl1 Skor1 Nxf1 Cnot2 Smurf2 Afdn Ccdc121 Emc8 Rbm15b Ppp2r1a Stau2 Sav1 Lamtor2 Pbx3 Disc1 Rybp Hipk2 Gjc1
Frmd4a Sptan1 Rfx7 B4galt5 Slc46a1 Chsy1 Vps9d1 Rcc2 Pmepa1 Tox3 Coro2b Hbb-b1 Tgfbr3l Muc5ac Cobll1 Micall1 Hdac2 Rbpms2 Sfmbt1 Dlgap4 Ice2 Rhobtb3 Fam220a Ank1 Med13
Wdr77 Pcsk2 Sh3rf1 Utp18 Rwdd1 Mief2 Usp34 Rab22a Wdr1 Tulp4 BC051019 Nfx1 Itpripl2 Tmem70 Mms19 Klf4 Epc2 Fnip2 Nuak1 Bnc2 Picalm Kpna4 Ilrun Emx2 Shc3
Zfp94 Ythdc1 Yap1 Pdxp Ubald2 Tent5c Mex3a Plxnc1 Oc90 Slc4a4 Tecrl Nr2f6 Mier2 Pou3f2 Hsf4 Jmjd1c Rasgef1c Stx16 Slc9a1 Lpar3 Nudt11 Igf2 Irs2 Fam20b Csprs
Ccdc122 Mrgpra2a Nt5c2 Hps4 Cpsf6 Slc35a5 Whrn Gsx1 Trpm4 Mical2 Dnmt1 Frmd5 Uhrf2 Fam217b Gnl1 Utp4 Tcerg1l Rnf182 Lrrc8b Sec24b 2510039O18Rik Celsr2 Zfp593 Ache Vmn2r54
Ctbp1 Atxn2 Ccdc92 Uck2 Pknox1 Cep95 Gdf11 P3h1 Btbd1 Tmem80 Jag2 Adrm1 Atp6v1c2 Npepps Barx2 Ugt8a Insig1 Rap2c Mprip Lpgat1 Rer1 Podnl1 Mbd2 Prex1 Trmt1
Cdk2ap1 Ppp2r5a Arap2 Pkn2 Shisa6 Tmem117 Il21r Kansl1 Ppp1r12a Fam72a Nr2f2 Hdac7 Gabrr1 Zhx3 Atl2 Olfm1 Asb18 Samd1 Pithd1 Bbs4 Camsap2 Kif2a Cpne1 Hmcn1 Fgf18
Tpt1 Mcur1 Eeig2 Satb1 Foxe1 Rspo1 Gm9104 Lrba Ggta1 Metap1d Dock5 B230219D22Rik Nr6a1 Grb10 Smim23 Caprin1 C1ql1 Irak3 Map3k10 Foxo3 Sh2b3 Chtop Arhgdia Ephb3 Ctdspl
Arid2 Sgsm2 Chn2 Ttbk1 Adgra2 Ift52 Pdcd4 Ppp1r9a Ppp1r12c Setbp1 Cemip Rdh8 Mfap4 Mki67 Pwwp3b Chmp3 Mob2 Znrf3 Ubac1 Rps6kb1 Or5b99 Ccnj Lamp5 Gabbr2 N28178
Pwwp2b Nup153 H6pd Zfp821 Spred2 Bambi Msi1 Agap3 Pax2 Mphosph10 H3c15 Bpifb9b Slc11a2 Smap1 Begain Hcar2 Aspscr1 Pdpk1 C1galt1 Ptgir AW555464 Trabd Usp24 Zdhhc18 Cemip2
Rnf7 Cables2 Ss18 Rhot1 Itsn2 Amigo1 Tmem62 Paip1 Kcnma1 Igf1r Pm20d2 Barhl2 Rhoq Rab15 Vars1 Kctd15 Ahcyl1 Ca10 Ccdc88c Mapk1ip1 Ptprt Retreg1 Sirpa Hrc Wnt9b
Smarcd3 Znrf2 Apc2 Zmynd19 Znfx1 H2-T22 Pou3f1 Mllt1 Dynll2 Gtf2b Zfp326 Gm6034 Msantd3 Mtus1 Atn1 Scx Gnl3 Dpm1 Eif1ax Mgll Bmp2 Atp11c Vti1a Gnal Ybx3
Usp12 Ptp4a3 Tbx10 Galnt9 Zbtb34 Cbarp Sox12 Ino80d C85492 Git2 Kdm2a Kdm3a Ptpn12 Rheb Cggbp1 Sorbs1 Pdcd2 Mib1 Tpgs2 Xpo7 Kbtbd8 Prickle2 Ssbp2 Matr3 Frmd6 Cox4i1
Ralgds Hivep1 Lypd11 Zbtb2 Dennd1b H2az1 Aebp2 Adnp Uimc1 Ube2f Frem3 Actg1 Mboat1 Rcl1 Siah1a Nr4a2 Zfp236 Pitx1 Acvr1 Ehbp1 Zfpm1 Ptges3 Cebpb Magi1 Git1
Cul3 Ntrk2 Ccdc6 Fcho2 Phospho1 Zfp644 Gli3 Rab3ip Pcid2 Acaa1a Usf2 Ahdc1 Ddx20 Smg7 Ppp2ca Txk Spen Zfp217 Ncoa3 Fmnl1 Tlk2 Usp31 Ebf3 Celsr1 Crlf1
Rce1 Fam169a Lin9 Ubtd2 Ica1l Cbfa2t2 Cdyl Dio3 Rnpepl1 Zfp607b Marchf6 Gsc2 Lrp3 Nsmaf Prima1 Zdhhc5 Ppp2r2c Col27a1 Btbd3 Zfp341 Ttc7b Fbxl14 Luc7l2 Mast4 Srsf4
Atp1b3 Hsd3b3 Abi2 Qki Peli2 Tlcd3a Trp53i11 Ccdc148 Slc22a23 Med16 Phlpp2 Prkar2a Gsc Ryk Tm2d2 Ankrd52 Dicer1 Wac Enoph1 Zfp523 Lhx4 Gnaq Sp1 Ankrd44 Fbxl5
Zfp292 Ube2e1 Zfp777 Rfng Gtf2i Upf1 C1d Smox Cd81 Csnk2a1 Eif5 Snx13 Hmgb2 Morn1 Gdf7 Tmem131 Cab39 Usp7 Cadps2 Camk2g Vtcn1 Ralbp1 Tcf15 Nudt10 Tmem65
Atf1 Cand1 Elf1 Brsk2 Map3k9 Uqcrh Gatad2a 4930519G04Rik Gse1 C230096C10RIK Kpna1 Gm13889 Hycc1 Tbkbp1 Kdelr2 Ezh2 Tnk2 Ckap4 Lpcat1 Zc3h12c Entpd4 Rbms1 Chn1 Pgbd5 Ttll4
Podxl2 Kansl1l Cdkn2aip Elovl2 Sap30l 1110059E24Rik Shoc2 Sgk3 Tcte2 Prdm16 D630045J12Rik Brd10 Atp9a Folr2 Col6a2 Adam9 Wnt6 Cd44 Fam117b Bco1 Xpo1 Alg13 Fli1 Myef2 Mbtd1
Ggps1 Scube3 Lztr1 Stac Rims2 Aqp5 Zbtb39 Rbfox2 Ddx5 Rnf38 Tbx2 Lrrfip2 Dscam Pals2 Maco1 Map3k3 Prodh2 Coxfa4l3 Smarcc2 Defb30 Pank1 Zcrb1 Fgfr3 Irx4 Ccl11
Usp3 Hs6st2 Srrd Mitf Ptpn4 Pofut1 Cabp7 Fgf9 Wnt5b Aak1 Or2aj5 Ccdc117 Dcaf1 Ndufv2 Vmn2r24 Ltbp4 Dmrt3 Adcy5 Pard6b Sphk1 Brd4 Or8s8 Zfp800 Cnst Elavl2
Itpk1 Dusp5 Thoc7 Tapt1 Rassf8 Ak4 Lifr Ptms Hoatz Igfbp7 Alg10 Fam107b Camk2n1 Plekhf2 Gtpbp1 Ppa1 Asb2 Jmy Pde3b Leo1 Ptgr3 Adgrl1 Kat6b Hoxb7 Zfp787
Stradb Ikzf1 Or10j5 Map3k20 Raph1 Efemp2 Grhl3 B4galt2 Gatad1 Or4k40 Fgfr1 Slc23a2 Hspa4l Krtap1-4 Tmem198 Eif4h Lypd6b Mycl Papln Mxd3 Mbnl1 Wnt7b Rpusd4 Cdk14 Fez2
Atp13a5 Clptm1l Prep Or7g29 Mon2 Gpr146 Stk24 Creb1 Mcl1 Usf3 Usp42 Podn Yars1 Luc7l3 Negr1 Cux1 Card10 Ptbp2 Slmap Dlk1 Rbbp6 Cdk5r2 Sort1 Selenot Ing2
Camsap1 Hcn3 Rgs10 Map3k5 Rhbdd1 Dnajc16 Twist1 Tgfbr1 Mta3 Sp3 Mapk8 Zbtb25 Trhde ADSS Rnf103 Snx9 Bcar1 Cd24a Psme4 Meis2 Fbxo11 Klhl17 Ddx39b Thap11 Agtrap
Usp17lb Phf10 Mllt6 Cbfb Arhgap24 Fam168b Hacd2 Gan Ankrd12 Sos1 Atp2a2 Apba3 Tll1 Spag9 B3glct Fbxw11 Sh3glb1 Abhd17c Ehd1 Pcbp2 Mras Zer1 Slc44a1 Lrrc10b Notch2
Mplkip
